intracellular histidine homeostasis
Candida albicans SC5314, Gene Ontology annotations

A homeostatic process involved in the maintenance of a steady state level of histidine within a cell.

Identifier: GO:0090464
Synonyms: cellular histidine homeostasis; histidine homeostasis
Parent terms: is a intracellular amino acid homeostasis
Aspect: biological process
Evidence codes: IEA electronic annotation

Genes annotated directly (1):
- TFP1 (H(+)-transporting V1 sector ATPase subunit A): acts upstream of or within, IEA
